# response to Gram-positive bacterium

Organism: Gallus gallus
Source: Gene Ontology annotations
Aspect: biological process
Evidence codes: IEA electronic annotation

Any process that results in a change in state or activity of a cell or an organism (in terms of movement, secretion, enzyme production, gene expression, etc.) as a result of a stimulus from a Gram-positive bacterium.

Genes annotated directly (1):
- NFKBIZ (NFKB inhibitor zeta): involved in, IEA

Identifier: GO:0140459
Parent terms: is a response to bacterium
